Gene set: HP_ABNORMAL_DEMEANOR
Species: Homo sapiens
Database: MSigDB 2026.2.Hs, Human Phenotype Ontology
Description: Abnormal demeanor. An anomaly in demeanor, which refers to the outward behavior, manner, or conduct of a person. It encompasses how an individual presents themselves to others in terms of attitude, posture, and general comportment. []
Exact source: HP:5200261

Members (47):
- SLC18A2 (solute carrier family 18 member A2)
- HNRNPC (heterogeneous nuclear ribonucleoprotein C)
- SLC9A6 (solute carrier family 9 member A6)
- KANSL1 (KAT8 regulatory NSL complex subunit 1)
- GRIK2 (glutamate ionotropic receptor kainate type subunit 2)
- SNRPN (small nuclear ribonucleoprotein polypeptide N)
- PHGDH (phosphoglycerate dehydrogenase)
- ISCA1 (iron-sulfur cluster assembly 1)
- UBE3A (ubiquitin protein ligase E3A)
- ATP10A (ATPase phospholipid transporting 10A (putative))
- DYRK1A (dual specificity tyrosine phosphorylation regulated kinase 1A)
- SATB2 (SATB homeobox 2)
- TM2D3 (TM2 domain containing 3)
- RNU2-2 (RNA, U2 small nuclear 2)
- ALG9 (ALG9 alpha-1,2-mannosyltransferase)
- WSB2 (WD repeat and SOCS box containing 2)
- NTNG1 (netrin G1)
- ZEB2 (zinc finger E-box binding homeobox 2)
- ADSL (adenylosuccinate lyase)
- HNRNPH2 (heterogeneous nuclear ribonucleoprotein H2)
- ASXL1 (ASXL transcriptional regulator 1)
- RAB11B (RAB11B, member RAS oncogene family)
- CDKL5 (cyclin dependent kinase like 5)
- SMC1A (structural maintenance of chromosomes 1A)
- IQSEC2 (IQ motif and Sec7 domain ArfGEF 2)
- ZSWIM6 (zinc finger SWIM-type containing 6)
- PSAT1 (phosphoserine aminotransferase 1)
- FOCAD (focadhesin)
- GABBR2 (gamma-aminobutyric acid type B receptor subunit 2)
- TCF4 (transcription factor 4)
- GALC (galactosylceramidase)
- SIN3A (SIN3 transcription regulator family member A)
- PSAP (prosaposin)
- JKAMP (JNK1/MAPK8 associated membrane protein)
- FOXG1 (forkhead box G1)
- KIF15 (kinesin family member 15)
- MECP2 (methyl-CpG binding protein 2)
- TASP1 (taspase 1)
- TBC1D23 (TBC1 domain family member 23)
- WDR26 (WD repeat domain 26)
- ADNP (activity dependent neuroprotector homeobox)
- SLC19A3 (solute carrier family 19 member 3)
- OCA2 (OCA2 melanosomal transmembrane protein)
- PRKAR1B (protein kinase cAMP-dependent type I regulatory subunit beta)
- HDAC8 (histone deacetylase 8)
- PIGS (phosphatidylinositol glycan anchor biosynthesis class S)
- TBC1D2B (TBC1 domain family member 2B)
